Organism: Homo sapiens
Source: Human Phenotype Ontology gene annotations

Genes with this phenotype in their diseases (15):
- ABCB1 (ATP binding cassette subfamily B member 1): ENCEPHALOPATHY, ACUTE TRANSIENT (OMIM:620950, 3/3)
- ACY1 (aminoacylase 1): aminoacylase 1 deficiency (OMIM:609924, 1/1)
- ATP5F1A (ATP synthase F1 subunit alpha): mitochondrial complex V (ATP synthase) deficiency, nuclear type 4A (OMIM:620358, 1/3)
- COG8 (component of oligomeric golgi complex 8): COG8-congenital disorder of glycosylation (OMIM:611182, 1/3); COG8-CDG (ORPHA:95428, occasional)
- GCDH (glutaryl-CoA dehydrogenase): glutaryl-CoA dehydrogenase deficiency (OMIM:231670, 3/7)
- MYRF (myelin regulatory factor): encephalitis/encephalopathy, mild, with reversible myelin vacuolization (OMIM:618113, 9/9)
- PCCA (propionyl-CoA carboxylase subunit alpha): propionic acidemia (OMIM:606054)
- PCCB (propionyl-CoA carboxylase subunit beta): propionic acidemia (OMIM:606054)
- PCK1 (phosphoenolpyruvate carboxykinase 1): Phosphoenolpyruvate carboxykinase deficiency (ORPHA:2880, occasional)
- PCK2 (phosphoenolpyruvate carboxykinase 2, mitochondrial): Phosphoenolpyruvate carboxykinase deficiency (ORPHA:2880, occasional)
- RANBP2 (RAN binding protein 2): Familial acute necrotizing encephalopathy (ORPHA:88619, very frequent)
- SLC22A5 (solute carrier family 22 member 5): Systemic primary carnitine deficiency (ORPHA:158, very frequent)
- SLC25A15 (solute carrier family 25 member 15): Hyperornithinemia-hyperammonemia-homocitrullinuria syndrome (ORPHA:415, frequent); ornithine translocase deficiency (OMIM:238970)
- SQOR (sulfide quinone oxidoreductase): sulfide quinone oxidoreductase deficiency (OMIM:619221, 3/3)
- TRAF3 (TNF receptor associated factor 3): immunodeficiency 132A (OMIM:614849, 1/1)

Further genes annotated to more specific terms (5):
FBP1, HMGCL, MPV17, NAGS, NDUFS4

Phenotype: Acute encephalopathy
Identifier: HP:0006846
Parent terms: is a Encephalopathy
Child terms with annotated genes: Reye syndrome-like episodes (4); Acute necrotizing encephalopathy (1)
